Organism: Homo sapiens
Source: MSigDB 2026.2.Hs, GO biological process

Members (5):
FOXP3 ZFPM1 LEF1 DDIT3 MIR320A

Gene list: GOBP_NEGATIVE_REGULATION_OF_INTERLEUKIN_4_PRODUCTION
negative regulation of interleukin-4 production
Exact source: GO:0032713
